Gene list: ES-2
Species: Homo sapiens
Database: Harmonizome dataset Sanger Dependency Map Cancer Cell Line Proteomics
Description: cell line derived from Ovarian Carcinoma Tumour (Cell Model Passports, SIDM00861)
Link: https://cellmodelpassports.sanger.ac.uk/passports/SIDM00861
Set type: cell line
Association: gene-cell line associations by differential expression of genes across cell lines
Measurement: protein expression by mass spectrometry

Higher abundance (99):
ACE AHNAK2 AKAP9 AMOTL2 AQR ARHGAP18 ARL2 ASCC3 BPTF CBLL1 CD59 CHGB CHMP7 CHORDC1 CIZ1 COL3A1 COLEC12 COPG2 CPA4 CTTN DAP DCUN1D5 DDAH1 DNMBP ECI2
EFHD2 EFR3A EHD4 EIF6 ERI1 FADD FGFR1OP2 FLNC FOSL1 GCC2 GNE GNPNAT1 HAUS8 HGS HK2 HMGA1 HSD17B11 JUN LAMB3 LRRC20 LRRC27 MACF1 MBLAC2 MICAL3 MMP1
MON2 MTCL1 NADSYN1 NEMF NFXL1 NIPSNAP3A OAS3 PFAS PI4KA PI4KB PLEKHF2 POLR2D PPCDC PPP1R14B PRMT3 PYGL RAB11FIP1 RAB35 RELA RGS10 RHOA RLIG1 RNF214 RPF1 RPL15P19
SERPINB2 SLAIN2 SLBP SLC7A6OS SMTN SNAPC4 SPC24 SRCAP TACC3 TAF4 TAF8 TARBP2 THOC2 TIPIN TOMM34 TRMT5 TUBB6 TYMS UAP1 UROD USP14 WDR82 ZC3H13 ZMAT2

Lower abundance (98):
- ACAA2 (acetyl-CoA acyltransferase 2)
- ACO2 (aconitase 2)
- ACTG1P22 (actin gamma 1 pseudogene 22)
- AIFM1 (apoptosis inducing factor mitochondria associated 1)
- ARFIP2 (ARF interacting protein 2)
- ASB2 (ankyrin repeat and SOCS box containing 2)
- ATAD2 (ATPase family AAA domain containing 2)
- ATAD3B (ATPase family AAA domain containing 3B)
- BCAT2 (branched chain amino acid transaminase 2)
- BCS1L (BCS1 ubiquinol-cytochrome c reductase complex chaperone)
- C17orf75 (chromosome 17 open reading frame 75)
- C1orf35 (chromosome 1 open reading frame 35)
- CCNB1 (cyclin B1)
- CHID1 (chitinase domain containing 1)
- CIP2A (cellular inhibitor of PP2A)
- CIROZ (ciliated left-right organizer protein containing ZP-N domains)
- CLP1 (cleavage factor polyribonucleotide kinase subunit 1)
- COA3 (cytochrome c oxidase assembly factor 3)
- CREG1 (cellular repressor of E1A stimulated genes 1)
- CRIP2 (cysteine rich protein 2)
- CUL5 (cullin 5)
- CUTC (cutC copper transporter)
- CWC22 (CWC22 spliceosome associated protein)
- DAPK1 (death associated protein kinase 1)
- DCAKD (dephospho-CoA kinase domain containing)
- DHX37 (DEAH-box helicase 37)
- ECH1 (enoyl-CoA hydratase 1)
- ECI1 (enoyl-CoA delta isomerase 1)
- EPS15 (epidermal growth factor receptor pathway substrate 15)
- ERH (ERH mRNA splicing and mitosis factor)
- EXOSC3 (exosome component 3)
- FAM91A1 (family with sequence similarity 91 member A1)
- FBXO7 (F-box protein 7)
- FUNDC2 (FUN14 domain containing 2)
- FXN (frataxin)
- GMIP (GEM interacting protein)
- HM13 (histocompatibility minor 13)
- HNRNPH2 (heterogeneous nuclear ribonucleoprotein H2)
- HSD17B10 (hydroxysteroid 17-beta dehydrogenase 10)
- IFI35 (interferon induced protein 35)
- IFT88 (intraflagellar transport 88)
- INPP1 (inositol polyphosphate-1-phosphatase)
- ITPRIP (inositol 1,4,5-trisphosphate receptor interacting protein)
- KLC4 (kinesin light chain 4)
- L2HGDH (L-2-hydroxyglutarate dehydrogenase)
- LOC101928860
- LOC105371966
- LTN1 (listerin E3 ubiquitin protein ligase 1)
- MRPL9 (mitochondrial ribosomal protein L9)
- MRPS21 (mitochondrial ribosomal protein S21)
- MSI2 (musashi RNA binding protein 2)
- NAGA (alpha-N-acetylgalactosaminidase)
- NDUFB6 (NADH:ubiquinone oxidoreductase subunit B6)
- NEK5 (NIMA related kinase 5)
- NFRKB (nuclear factor related to kappaB binding protein)
- NFYB (nuclear transcription factor Y subunit beta)
- NOTCH1 (notch receptor 1)
- NR2C2AP (nuclear receptor 2C2 associated protein)
- NRM (nurim)
- NUDT4 (nudix hydrolase 4)
- NUP160 (nucleoporin 160)
- NUSAP1 (nucleolar and spindle associated protein 1)
- NXF1 (nuclear RNA export factor 1)
- PCCA (propionyl-CoA carboxylase subunit alpha)
- PCNT (pericentrin)
- PLXNB2 (plexin B2)
- POLA2 (DNA polymerase alpha 2, accessory subunit)
- POLG2 (DNA polymerase gamma 2, accessory subunit)
- PREX1 (phosphatidylinositol-3,4,5-trisphosphate dependent Rac exchange factor 1)
- PRPF40A (pre-mRNA processing factor 40A)
- PRRC1 (proline rich coiled-coil 1)
- PTPRA (protein tyrosine phosphatase receptor type A)
- QRSL1 (glutaminyl-tRNA amidotransferase subunit QRSL1)
- RAB39A (RAB39A, member RAS oncogene family)
- RABEPK (Rab9 effector protein with kelch motifs)
- RHOT2 (ras homolog family member T2)
- SCRN3 (secernin 3)
- SLC16A1 (solute carrier family 16 member 1)
- SLC25A4 (solute carrier family 25 member 4)
- SLC25A5 (solute carrier family 25 member 5)
- SLC35B2 (solute carrier family 35 member B2)
- STARD3NL (STARD3 N-terminal like)
- SURF4 (surfeit 4)
- SYNE3 (spectrin repeat containing nuclear envelope family member 3)
- TELO2 (telomere maintenance 2)
- TFIP11 (tuftelin interacting protein 11)
- TIMM13 (translocase of inner mitochondrial membrane 13)
- TLE3 (TLE family member 3, transcriptional corepressor)
- TMEM205 (transmembrane protein 205)
- TMX2 (thioredoxin related transmembrane protein 2)
- TP53I3 (tumor protein p53 inducible protein 3)
- TSFM (Ts translation elongation factor, mitochondrial)
- USF2 (upstream transcription factor 2, c-fos interacting)
- UTP23 (UTP23 small subunit processome component)
- VPS13C (vacuolar protein sorting 13 homolog C)
- VRK3 (VRK serine/threonine kinase 3)
- ZGPAT (zinc finger CCCH-type and G-patch domain containing)
- ZNF384 (zinc finger protein 384)
